Organism: Homo sapiens
Source: Gene Ontology annotations
Aspect: molecular function
Evidence codes: IDA direct assay; IEA electronic annotation; IMP mutant phenotype; IPI physical interaction

Genes annotated directly (13):
- EHMT2 (euchromatic histone lysine methyltransferase 2): enables, IPI with UniProtKB:O88286 PMID:16702210; IEA
- GATA1 (GATA binding protein 1): enables, IPI with ZFPM1 PMID:12483298
- GATA2 (GATA binding protein 2): enables, IPI with ZFPM1 PMID:12483298
- HMGA2 (high mobility group AT-hook 2): enables, IMP PMID:14645522
- LEF1 (lymphoid enhancer binding factor 1): enables, IPI with GATA3 PMID:18445004
- MBD2 (methyl-CpG binding domain protein 2): enables, IPI with HINFP PMID:11553631
- SRRM2 (serine/arginine repetitive matrix 2): enables, IDA PMID:17577209
- TAF9 (TATA-box binding protein associated factor 9): enables, IPI with UniProtKB:P46099 PMID:19251649
- THAP7 (THAP domain containing 7): enables, IDA PMID:17577209
- WT1 (WT1 transcription factor): enables, IPI with WT1 PMID:8119964
- ZXDA: enables, IPI with ZXDA PMID:17493635; IPI with ZXDC PMID:17493635; IEA
- ZXDB: enables, IEA
- ZXDC: enables, IPI with ZXDA PMID:17493635; IEA

GO term: C2H2 zinc finger domain binding
Binding to a C2H2-type zinc finger domain of a protein. The C2H2 zinc finger is the classical zinc finger domain, in which two conserved cysteines and histidines co-ordinate a zinc ion.
Identifier: GO:0070742
Parent terms: is a protein domain specific binding
